Organism: Homo sapiens
Source: Harmonizome dataset Sanger Dependency Map Cancer Cell Line Proteomics
Set type: cell line
Association: gene-cell line associations by differential expression of genes across cell lines
Measurement: protein expression by mass spectrometry

Higher abundance (98):
- ADAMTS12 (ADAM metallopeptidase with thrombospondin type 1 motif 12)
- AFG3L2 (AFG3 like matrix AAA peptidase subunit 2)
- APOE (apolipoprotein E)
- ARID3B (AT-rich interaction domain 3B)
- ATP6V0A1 (ATPase H+ transporting V0 subunit a1)
- BCKDHA (branched chain keto acid dehydrogenase E1 subunit alpha)
- BCKDHB (branched chain keto acid dehydrogenase E1 subunit beta)
- C2CD5 (C2 calcium dependent domain containing 5)
- CAMLG (calcium modulating ligand)
- CAP2 (cyclase associated actin cytoskeleton regulatory protein 2)
- CCDC71L (coiled-coil domain containing 71 like)
- CDC40 (cell division cycle 40)
- CGNL1 (cingulin like 1)
- CHCHD3 (coiled-coil-helix-coiled-coil-helix domain containing 3)
- CHMP5 (charged multivesicular body protein 5)
- CPT2 (carnitine palmitoyltransferase 2)
- CREG1 (cellular repressor of E1A stimulated genes 1)
- DERL2 (derlin 2)
- DPYD (dihydropyrimidine dehydrogenase)
- ELAVL1 (ELAV like RNA binding protein 1)
- EXOSC10 (exosome component 10)
- FAM169A (family with sequence similarity 169 member A)
- FDXR (ferredoxin reductase)
- FKBP8 (FKBP prolyl isomerase 8)
- FLRT3 (fibronectin leucine rich transmembrane protein 3)
- GCSH (glycine cleavage system protein H)
- GGACT (gamma-glutamylamine cyclotransferase)
- GJA1 (gap junction protein alpha 1)
- GNB4 (G protein subunit beta 4)
- GNG10 (G protein subunit gamma 10)
- GNG5 (G protein subunit gamma 5)
- GXYLT1 (glucoside xylosyltransferase 1)
- HADHA (hydroxyacyl-CoA dehydrogenase trifunctional multienzyme complex subunit alpha)
- HEBP1 (heme binding protein 1)
- HEXB (hexosaminidase subunit beta)
- HMGA2 (high mobility group AT-hook 2)
- HNRNPC (heterogeneous nuclear ribonucleoprotein C)
- HNRNPM (heterogeneous nuclear ribonucleoprotein M)
- HSPA9 (heat shock protein family A (Hsp70) member 9)
- IMMT (inner membrane mitochondrial protein)
- INA (internexin neuronal intermediate filament protein alpha)
- KIF21A (kinesin family member 21A)
- LAMTOR2 (late endosomal/lysosomal adaptor, MAPK and MTOR activator 2)
- LARS2 (leucyl-tRNA synthetase 2, mitochondrial)
- LEMD3 (LEM domain containing 3)
- LETM1 (leucine zipper and EF-hand containing transmembrane protein 1)
- LOC105374084
- LOC105375028 (uncharacterized LOC105375028)
- LOC105377427
- LRPPRC (leucine rich pentatricopeptide repeat containing)
- MAP7D3 (MAP7 domain containing 3)
- MCCC2 (methylcrotonyl-CoA carboxylase subunit 2)
- ME2 (malic enzyme 2)
- MED22 (mediator complex subunit 22)
- METTL15 (methyltransferase 15, mitochondrial 12S rRNA N4-cytidine)
- MME (membrane metalloendopeptidase)
- MON2 (MON2 regulator of endosome-to-Golgi trafficking)
- MPHOSPH10 (M-phase phosphoprotein 10)
- MPHOSPH6 (M-phase phosphoprotein 6)
- MTHFD1L (methylenetetrahydrofolate dehydrogenase (NADP+ dependent) 1 like)
- NCOR1 (nuclear receptor corepressor 1)
- NOC4L (nucleolar complex associated 4 homolog)
- NVL (nuclear VCP like)
- PCCB (propionyl-CoA carboxylase subunit beta)
- PDCD11 (programmed cell death 11)
- PDHA1 (pyruvate dehydrogenase E1 subunit alpha 1)
- PDHB (pyruvate dehydrogenase E1 subunit beta)
- PINX1 (PIN2 (TERF1) interacting telomerase inhibitor 1)
- PMPCA (peptidase, mitochondrial processing subunit alpha)
- PMPCB (peptidase, mitochondrial processing subunit beta)
- POLDIP2 (DNA polymerase delta interacting protein 2)
- PROCR (protein C receptor)
- PSG9 (pregnancy specific beta-1-glycoprotein 9)
- PTDSS2 (phosphatidylserine synthase 2)
- PTER (phosphotriesterase related)
- PTK7 (protein tyrosine kinase 7 (inactive))
- RBM4 (RNA binding motif protein 4)
- RBPJ (recombination signal binding protein for immunoglobulin kappa J region)
- RRP1B (ribosomal RNA processing 1B)
- RRS1 (regulator of ribosome synthesis 1)
- RWDD1 (RWD domain containing 1)
- SCO1 (synthesis of cytochrome C oxidase 1)
- SLC25A13 (solute carrier family 25 member 13)
- SLC8A1 (solute carrier family 8 member A1)
- SLIRP (SRA stem-loop interacting RNA binding protein)
- SNAPC4 (small nuclear RNA activating complex polypeptide 4)
- STOML2 (stomatin like 2)
- SUN5 (Sad1 and UNC84 domain containing 5)
- THRAP3 (thyroid hormone receptor associated protein 3)
- TIMM21 (translocase of inner mitochondrial membrane 21)
- TMEM160 (transmembrane protein 160)
- TOMM22 (translocase of outer mitochondrial membrane 22)
- TOMM7 (translocase of outer mitochondrial membrane 7)
- TP53I11 (tumor protein p53 inducible protein 11)
- WDR18 (WD repeat domain 18)
- WDR43 (WD repeat domain 43)
- WDR46 (WD repeat domain 46)
- ZNF148 (zinc finger protein 148)

Lower abundance (99):
- ACTL6B (actin like 6B)
- ANKZF1 (ankyrin repeat and zinc finger peptidyl tRNA hydrolase 1)
- APIP (APAF1 interacting protein)
- ARFIP2 (ARF interacting protein 2)
- ARID1A (AT-rich interaction domain 1A)
- ARPC5L (actin related protein 2/3 complex subunit 5 like)
- ATP2A1 (ATPase sarcoplasmic/endoplasmic reticulum Ca2+ transporting 1)
- BRK1 (BRICK1 subunit of SCAR/WAVE actin nucleating complex)
- BTN2A1 (butyrophilin subfamily 2 member A1)
- CAB39 (calcium binding protein 39)
- CHMP2A (charged multivesicular body protein 2A)
- CHMP3 (charged multivesicular body protein 3)
- CHRAC1 (chromatin accessibility complex subunit 1)
- CIROZ (ciliated left-right organizer protein containing ZP-N domains)
- CMTR1 (cap methyltransferase 1)
- COASY (Coenzyme A synthase)
- COG1 (component of oligomeric golgi complex 1)
- COMMD4 (COMM domain containing 4)
- COPE (coat protein complex I subunit epsilon)
- COPS7A (COP9 signalosome subunit 7A)
- CST3 (cystatin C)
- DCP1B (decapping mRNA 1B)
- DHX36 (DEAH-box helicase 36)
- DNTT (DNA nucleotidylexotransferase)
- DTYMK (deoxythymidylate kinase)
- DYNLRB1 (dynein light chain roadblock-type 1)
- ELOVL1 (ELOVL fatty acid elongase 1)
- ENOPH1 (enolase-phosphatase 1)
- EPM2AIP1 (EPM2A interacting protein 1)
- FAM114A1 (family with sequence similarity 114 member A1)
- FAM50A (family with sequence similarity 50 member A)
- FLVCR1 (FLVCR choline and heme transporter 1)
- FNBP1 (formin binding protein 1)
- FOSL2 (FOS like 2, AP-1 transcription factor subunit)
- GAK (cyclin G associated kinase)
- GINS3 (GINS complex subunit 3)
- GMPPB (GDP-mannose pyrophosphorylase B)
- GNPAT (glyceronephosphate O-acyltransferase)
- GOPC (golgi associated PDZ and coiled-coil motif containing)
- GPX4 (glutathione peroxidase 4)
- GSK3A (glycogen synthase kinase 3 alpha)
- GSTK1 (glutathione S-transferase kappa 1)
- HCN2 (hyperpolarization activated cyclic nucleotide gated potassium and sodium channel 2)
- HECTD1 (HECT domain E3 ubiquitin protein ligase 1)
- HSPA6 (heat shock protein family A (Hsp70) member 6)
- INTS12 (integrator complex subunit 12)
- INTS2 (integrator complex subunit 2)
- INTS4 (integrator complex subunit 4)
- IRF3 (interferon regulatory factor 3)
- ITSN1 (intersectin 1)
- KCTD5 (potassium channel tetramerization domain containing 5)
- KIF20A (kinesin family member 20A)
- KIF23 (kinesin family member 23)
- KRT33B (keratin 33B)
- LOC101060177
- LRWD1 (leucine rich repeats and WD repeat domain containing 1)
- METTL3 (methyltransferase 3, N6-adenosine-methyltransferase complex catalytic subunit)
- MTAP (methylthioadenosine phosphorylase)
- NAAA (N-acylethanolamine acid amidase)
- NBN (nibrin)
- NCAPD2 (non-SMC condensin I complex subunit D2)
- NECTIN3 (nectin cell adhesion molecule 3)
- NMD3 (NMD3 ribosome export adaptor)
- OXCT1 (3-oxoacid CoA-transferase 1)
- PALD1 (phosphatase domain containing paladin 1)
- PCF11 (PCF11 cleavage and polyadenylation factor subunit)
- PEA15 (proliferation and apoptosis adaptor protein 15)
- PEG10 (paternally expressed 10)
- POLA2 (DNA polymerase alpha 2, accessory subunit)
- PPIP5K2 (diphosphoinositol pentakisphosphate kinase 2)
- PPM1D (protein phosphatase, Mg2+/Mn2+ dependent 1D)
- PPP4C (protein phosphatase 4 catalytic subunit)
- RABEP2 (rabaptin, RAB GTPase binding effector protein 2)
- RING1 (ring finger protein 1)
- RNASEH2C (ribonuclease H2 subunit C)
- RNY3P2 (RNY3 pseudogene 2)
- RPS6KB1 (ribosomal protein S6 kinase B1)
- SCAF1 (SR-related CTD associated factor 1)
- SEPHS1 (selenophosphate synthetase 1)
- SH3GLB1 (SH3 domain containing GRB2 like, endophilin B1)
- SIM2 (SIM bHLH transcription factor 2)
- SIPA1L3 (signal induced proliferation associated 1 like 3)
- SKIC3 (SKI3 subunit of superkiller complex)
- SMARCB1 (SWI/SNF related BAF chromatin remodeling complex subunit B1)
- SMARCE1 (SWI/SNF related BAF chromatin remodeling complex subunit E1)
- SNRNP27 (small nuclear ribonucleoprotein U4/U6.U5 subunit 27)
- SPDL1 (spindle apparatus coiled-coil protein 1)
- TAF10 (TATA-box binding protein associated factor 10)
- TAGLN2 (transgelin 2)
- TBC1D5 (TBC1 domain family member 5)
- TOE1 (target of EGR1, exonuclease)
- TRIM25 (tripartite motif containing 25)
- TRMT1 (tRNA methyltransferase 1)
- TRMT6 (tRNA methyltransferase 6 non-catalytic subunit)
- TRPT1 (tRNA phosphotransferase 1)
- TSLIG2 (tRNA splicing ligase complex subunit 2)
- UBA3 (ubiquitin like modifier activating enzyme 3)
- UBR4 (ubiquitin protein ligase E3 component n-recognin 4)
- WDR81 (WD repeat domain 81)

Gene list: G-401
cell line derived from Other Solid Cancers Tumour (Cell Model Passports, SIDM00856)
Link: https://cellmodelpassports.sanger.ac.uk/passports/SIDM00856
